Compound: Zearalenone
Species: Homo sapiens
Database: DSigDB
Evidence: kinase inhibitor profiling, MRC panel

Targets (2):
- GSK3B (glycogen synthase kinase 3 beta): 11.0% of control activity at 10.00uM
- PIM1 (Pim-1 proto-oncogene, serine/threonine kinase): 11.0% of control activity at 10.00uM
